Organism: Homo sapiens
Source: Gene Ontology annotations
Aspect: biological process
Evidence codes: EXP inferred from experiment; IBA biological aspect of ancestor; IDA direct assay; IEA electronic annotation; IMP mutant phenotype; ISS sequence or structural similarity

Genes annotated directly (10):
- ABCD1 (ATP binding cassette subfamily D member 1): involved in, ISS; IEA
- ADCYAP1R1 (ADCYAP receptor type I): involved in, IEA
- AIFM2 (AIF family member 2, ferroptosis suppressor): involved in, ISS; IEA
- ALOX5 (arachidonate 5-lipoxygenase): involved in, ISS; IEA
- MAPKAP1 (MAPK associated protein 1): involved in, IEA
- NFE2L2 (NFE2 like bZIP transcription factor 2): involved in, EXP PMID:34299054
- PINK1 (PTEN induced kinase 1): involved in, IMP PMID:24446486
- PNPLA8 (patatin like domain 8, phospholipase A2): involved in, IEA
- PRKN (parkin RBR E3 ubiquitin protein ligase): involved in, IMP (has input dopamine) PMID:22314364; IDA PMID:24446486; ISS
- SLC25A14 (solute carrier family 25 member 14): involved in, IDA PMID:20600837; IBA

Further genes annotated to more specific terms (9):
ATOX1, ATP7A, BMP7, CD36, DHFR, FADS2, FBLN5, GCH1, MIR132

GO term: regulation of cellular response to oxidative stress
Any process that modulates the frequency, rate or extent of cellular response to oxidative stress.
Identifier: GO:1900407
Parent terms: is a regulation of cellular response to stress; is a regulation of response to oxidative stress
Regulates: regulates cellular response to oxidative stress
Child terms with annotated genes: negative regulation of cellular response to oxidative stress (1); positive regulation of cellular response to oxidative stress (1); regulation of removal of superoxide radicals (8)
